Organism: Macaca mulatta
Source: Gene Ontology annotations
Aspect: biological process
Evidence codes: IEA electronic annotation

Genes annotated directly (1):
- APPBP2 (amyloid beta precursor protein binding protein 2): involved in, IEA

GO term: negative regulation of beige fat cell differentiation
Any process that stops, prevents or reduces the frequency, rate or extent of beige fat cell differentiation.
Identifier: GO:0160276
Parent terms: is a negative regulation of fat cell differentiation
Regulates: negatively regulates beige fat cell differentiation
